# Vinblastine Action Pathway

Organism: Homo sapiens
Source: SMPDB, Enrichment Map gene sets

Genes (11):
ABCB1, ABCC1, ABCC10, ABCC2, ABCC3, CDKN1A, CYP3A4, RALBP1, TP53, TUBA1B, TUBB1

Identifier: SMP0000436
